# presutural bristle

Organism: Drosophila melanogaster
Source: FlyBase phenotype annotations (phenotypic class, or the anatomical structure affected)

A macrochaeta of the prescutum, located medial to the notopleural bristles.

Genes whose perturbation gives this phenotype (10):
- mirr (mirror): mirr<Sai1> PMID:9477320
- ac (achaete): ac<3B> PMID:10207068
- pnr (pannier): pnr<VX9> PMID:8807299
- sc (scute): sc<M6> PMID:7649474; sc<M6> PMID:14704182; sc<ms> PMID:10207068; 18 more
- H (Hairless): H<11>
- N (Notch): N<spl-1> PMID:812766; N<Ax-M1> PMID:15703278
- Antp (Antennapedia): Antp<20> (somatic clone) PMID:3098627; Antp<14> (somatic clone) PMID:3098627
- klu (klumpfuss): klu<212lR51C> PMID:9272953
- pad (poils au dos): pad<1> PMID:16216235
- Ipk2 (Inositol phosphate kinase 2): Ipk2<20B> (P-stage) PMID:26647185

Identifier: FBbt:00004299
Synonyms: presutural seta; PS
Parent terms: is a macrochaeta; is a adult thoracic mechanosensory chaeta; is a bristle of mesothoracic tergum; part of prescutum
